# GO0022614 membrane to membrane docking

Organism: Rattus norvegicus
Source: miEAA, miRWalk GO mature

microRNAs (1):
rno-miR-494-3p
